Organism: Homo sapiens
Source: Gene Ontology annotations
Aspect: molecular function
Evidence codes: IDA direct assay; IEA electronic annotation

Genes annotated directly (2):
- FICD (FIC domain protein adenylyltransferase): enables, IDA PMID:19362538; IDA PMID:22266942; IDA PMID:25435325; IDA PMID:25601083; 1 more
- SELENOO (selenoprotein O): enables, IDA PMID:30270044; IEA

GO term: AMPylase activity
Catalysis of the reaction: ATP + protein = diphosphate + adenylyl-protein; mediates the addition of an adenylyl (adenosine 5'-monophosphate; AMP group) to L-serine, L-threonine, and L-tyrosine residues in target proteins.
Identifier: GO:0070733
Synonyms: adenosine monophosphate-protein transferase activity
Parent terms: is a adenylyltransferase activity
